resolution of meiotic recombination intermediates
Candida parapsilosis CDC317, Gene Ontology annotations

The cleavage and rejoining of intermediates, such as Holliday junctions, formed during meiotic recombination to produce two intact molecules in which genetic material has been exchanged.

Identifier: GO:0000712
Parent terms: is a meiosis I cell cycle process; part of reciprocal meiotic recombination
Aspect: biological process
Evidence codes: IEA electronic annotation

Genes annotated directly (2):
- SKP1 (SCF ubiquitin ligase subunit): acts upstream of or within, IEA
- TOP2 (DNA topoisomerase 2): acts upstream of or within, IEA
